Disease: X-Linked Csnb
Species: Homo sapiens
Database: DisGeNET, curated associations
UMLS: C3711543
Class: Disease or Syndrome

Associated genes (12):
- NYX (nyctalopin): score 0.34; CTD; 0 papers
- CACNA1F (calcium voltage-gated channel subunit alpha1 F): score 0.33; CTD; 0 papers
- GNAT1 (G protein subunit alpha transducin 1): score 0.30; CTD; 0 papers
- GNB3 (G protein subunit beta 3): score 0.30; CTD; 0 papers
- GRM6 (glutamate metabotropic receptor 6): score 0.30; CTD; 0 papers
- TRPM1 (transient receptor potential cation channel subfamily M member 1): score 0.30; CTD; 0 papers
- PDE6B (phosphodiesterase 6B): score 0.30; CTD; 1 papers
- RHO (rhodopsin): score 0.30; CTD; 1 papers
- SAG (S-antigen visual arrestin): score 0.30; CTD; 1 papers
- SLC24A1 (solute carrier family 24 member 1): score 0.30; CTD; 0 papers
- LRIT3 (leucine rich repeat, Ig-like and transmembrane domains 3): score 0.30; CTD; 0 papers
- GPR179 (G protein-coupled receptor 179): score 0.30; CTD; 0 papers
